Term: artery disease
Species: Homo sapiens
Database: DISEASES (Jensen lab), experiments channel; confidence from 1 to 5
Description: A vascular disease that is located in an artery.
Identifier: DOID:0050828
Synonyms: arterial disease; arterial disorder
Parent terms: is a vascular disease
Child terms with annotated genes: peripheral artery disease (109); hypertension (492); arteriosclerosis (520); coronary artery disease (448); carotid artery disease (13); cerebral arterial disease (173); aortic disease (237); Arterial Occlusive Diseases (520)
Further genes annotated only to more specific terms: 1222

Genes annotated directly: confidence 2, TIGA (10):
NAB2, NXPH4, MYO1A, LRP1, FHL5, NEMP1, SHMT2, STAT6, UFL1, NOC3L

Genes annotated directly: confidence 1, TIGA (11):
ENSA, MCL1, RPRD2, TARS2, ADAMTSL4, CTR9, LYVE1, IRAG1, FIP1L1, ECM1, LNX1
